GO term: negative regulation of pancreatic juice secretion
Species: Canis lupus familiaris
Database: Gene Ontology annotations
Description: Any process that decreases the rate, frequency or extent of pancreatic juice secretion, the regulated release of pancreatic juice by the exocrine pancreas into the upper part of the intestine.
Identifier: GO:0090188
Parent terms: is a negative regulation of secretion; is a negative regulation of digestive system process; is a regulation of pancreatic juice secretion
Regulates: negatively regulates pancreatic juice secretion
Aspect: biological process
Evidence codes: IEA electronic annotation

Genes annotated directly (1):
- STK39 (serine/threonine kinase 39): involved in, IEA
